microRNA set: KIF22
Species: Homo sapiens
Database: miEAA, miRTarBase mature

microRNAs (6):
hsa-miR-146a-5p, hsa-miR-149-5p, hsa-miR-155-5p, hsa-miR-193b-3p, hsa-miR-23a-3p, hsa-miR-25-5p
